Organism: Rattus norvegicus
Source: Rat Genome Database disease ontology annotations
Evidence codes: ISO sequence orthology

Genes annotated directly (1):
- Myh7 (myosin heavy chain 7): ISO from ClinVar PMID:17576681

Disease: dropped head syndrome
A spinal disease that is characterized by severe kyphotic deformity of the cervicothoracic spine and by severe weakness of the cervical paraspinal muscles that results in the passively correctable chin-on-chest deformity. This syndrome is defined by weakness of neck extensor muscles against gravity with or without weakness of neck flexor muscles.
Identifier: DOID:0060034
Synonyms: floppy head syndrome
Parent terms: is a spinal disease; is a syndrome; is a Axial Myopathy, Late-Onset
